# Carpal Tunnel Syndrome

Organism: Homo sapiens
Source: Enrichr library GeDiPNet 2023
Set type: genes associated with a disease
Resource: http://gedipnet.bicnirrh.res.in/

Genes (11):
- HCP5 (HLA complex P5)
- AOC1 (amine oxidase copper containing 1)
- SMAD6 (SMAD family member 6)
- LTBP1 (latent transforming growth factor beta binding protein 1)
- ADAMTS17 (ADAM metallopeptidase with thrombospondin type 1 motif 17)
- TTR (transthyretin)
- UMPS (uridine monophosphate synthetase)
- TTLL5 (tubulin tyrosine ligase like 5)
- ADAMTS10 (ADAM metallopeptidase with thrombospondin type 1 motif 10)
- EFEMP1 (EGF-like fibulin extracellular matrix protein 1)
- AEBP1 (AE binding protein 1)
